# AT4G00250 (part 3 of 4)

Organism: Arabidopsis thaliana
Source: AGRIS AtRegNet

DAP-seq targets, PMID 27203113, continued:
AT4G16150, AT5G36190, AT5G07820, AT3G30460, LRS1, AT4G24974, IMPA-8, AT3G20655, FUT4, AT3G31317, nMAT1, AT4G08345, AT1G77122, SNRNP-G, AT3G29205, AT2G23330, AT2G08986, PMEPCRA, AT1G67020, AT4G31890, AT2G31141, AT4G34960, AT2G36261, AT3G45260, AT2G10990,
TRX5, AT5G37550, AT2G42720, AT3G43620, NF-YC4, AT5G57790, AT5G42660, AT3G16580, AT2G37780, AT3G49160, AT3G27325, AT5G41670, AL4, AT2G05985, MRH6, AT1G26220, AT1G44045, LFY, AT5G63040, EARLI1, AT1G55220, AT3G44970, AT3G20150, RBCS2B, CYP77A6,
AT1G75970, AT1G12423, TTN7, AT3G45851, TPP, MIR395d, AT2G19090, AT1G42460, AT5G53830, AT3G44800, HIP1, AT2G30020, AT4G18030, SAC3B, AT3G50625, VGT1, AT5G35935, NFD1, AT5G14470, AT5G52180, AT2G26030, bZIP1, CLE41, SP1L4, FC2,
AT5G39850, BRCA1, MAN2, AT1G06980, AT4G18150, CYP81F4, HB5, AT1G80780, AT5G34795, AT2G19340, ACHT4, AT4G35750, AT2G40570, AT1G25988, AT4G17450, WRKY74, AT2G04220, AT4G34450, AT5G39670, CW9, PSAH-1, AT5G55565, AT3G48208, AT5G28712, AT5G34882,
AT5G35069, AT1G76280, AT3G60610, AT2G15360, AT3G59020, AT1G77700, GA2OX6, AT3G25680, AT5G41490, AT5G65860, YLMG1-2, AT2G28053, AT5G64180, AT1G07760, AT3G19615, SPL14, AT1G72430, AT4G13780, AT1G35170, AT2G34655, AFB4, AT1G07380, AT1G29220, AT2G10500, NUDT5,
XIF, MSRB3, EMB2296, AT4G30690, HMG1, AT4G23590, MES3, SCY1, AT1G09750, AT4G19610, KOM, AT3G10310, AMK2, PFD6, AT5G51812, AT4G37235, AT5G52940, AT3G57586, HVA22B, AT1G01230, AT3G02330, AT3G07025, FD, BGLU31, AT1G21770,
SK18, GLP9, AT2G28720, AT1G21500, AT3G02560, AT1G25360, DEG15, AT4G01130, AT2G16586, ARA1, NHD1, AT2G35070, HMT3, ARF1, AT5G23212, AT2G19050, AT4G38540, GSTL3, AT4G16430, APO1, AT4G06609, AT3G16280, AT5G63940, AT2G15900, AT3G11470,
AT1G66290, AT3G15930, AT1G48460, AT4G13992, SCAR4, AT5G24610, AT2G17880, scpl31, FQR1, DOT4, ADL6, bHLH38, MIR169b, AT2G25964, ZEU1, AT5G59000, PGR7, AT1G08592, AT3G30821, AT5G22440, AT5G35756, AT4G08036, QS, AT5G58750, HERK1,
AT4G04380, AT5G65250, FAD3, AT3G58165, AT2G31862, BZO2H3, AT3G49601, NLP7, AT1G69350, AT1G18560, AT5G61720, GMI1, PR1, MYC4, AGD2, IOS1, AT2G28590, NTMC2T5.2, AT1G02270, AT1G29790, AT5G64110, TIP2;2, AT5G43740, AT2G47440, AT1G30320,
AT3G33160, AT1G14930, AT1G72070, AT1G11700, PID, AT2G42970, AT3G13740, AT5G17850, emb2742, AT5G49210, PGL34, FRO6, GEX1, AT3G55930, OVA5, AT1G14205, AT3G29786, AT1G62480, AT1G17600, CHLI2, AT2G10240, AT4G07915, AT4G14905, AT4G13611, AT1G66450,
GSR2, DGAT3, AT2G06906, AT3G47100, AGL78, AT4G38670, AT2G26270, AT3G44770, AT2G07360, AT2G10975, GRP7, AT2G34186, NST1, AT4G35905, U4.2, AT1G10980, AT2G22660, ABCG42, NHX5, AT3G47610, RKD4, AT1G36030, CYP708A1, ANAC087, REN1,
AT5G25820, HIPP22, AT1G54430, AT3G60800, PGK, FLA8, AT5G25500, AT1G47465, AT5G14850, QUA3, NRT1.5, AT1G67035, CAB2, AT2G30710, NCED2, AT3G42714, CLE44, MTM2, AT4G05592, NIMIN-3, AT1G60590, AT2G31810, AT5G16010, AT2G03821, LpxD1,
ALB4, AT1G64628, AT4G05073, AT5G13430, PMD2, MYB115, AT1G11370, MYA1, AT4G30170, AT1G15290, AT1G37110, AT3G26370, PIRL2, PSRP4, RS41, AT1G28815, AT5G54100, WIH2, AT2G34460, AT5G07640, AT3G21000, AT1G72220, AT2G44200, MEE47, AT1G73210,
AT3G07350, AT3G07550, AT3G07620, ABCB9, SQE6, AT4G09130, PSAD-2, AT4G40030, WAKL5, RLP13, AT4G08430, PIF7, EMB2421, scpl38, AT5G31511, AT3G22470, IQD28, AT1G75140, CAX1, AT3G49320, CHR11, EDA6, AT2G25430, AT4G09040, TPPD,
UBC27, AT5G29890, AGP40, AT4G33940, AT3G32036, AT3G30685, AT1G10538, UMAMIT42, AT1G35181, AT2G17410, AT2G07090, AT2G13422, AT4G38040, AT3G04270, AT2G12855, AT3G21475, PAR1, AT3G55020, PP2-A8, AT5G11710, AT4G02210, STE1, AT2G19210, AT2G23020, AT1G18060,
AT1G45140, AT4G04190, AT3G48760, AT1G67700, AT4G39830, BIR6, AT2G16405, DAL1, bZIP2, AT4G01280, AT3G13280, ZIGA4, AT1G57775, SBE2.1, AT3G28350, AT1G74545, AT4G17565, AT4G32620, AT3G50755, AT1G75600, AP3, AT4G07933, GLYI4, GolS4, SPL12,
AT4G14240, NRPB7, AT2G26130, AT4G08099, AT1G06149, AT5G39770, EXT3, CLO4, NF-YC1, AT2G22100, AT3G01961, AT5G59950, AT5G01660, AT1G48780, AT1G40470, AT1G61795, AT1G78750, AT1G03743, AT3G11210, CYP71B32, AT2G17033, AT5G06278, PRP40B, MKK3, AT4G17000,
AT5G39250, AT3G30580, ATMDAR2, NIK3, AT5G65950, BCA3, TRFL9, OZF2, ARF11, CYP707A2, GSTU14, AT4G08871, AT5G28917, AT1G53025, NRAMP1, AT1G02150, AT2G14600, HPT1, AT3G42791, CHR18, AT3G55420, GH9A1, AT3G50210, STY46, MYB86,
FLS2, AT3G42250, AT1G33130, AAPT2, AT2G14760, AT5G37351, AT1G70550, Tic20-I, AT1G05030, TPX2, NFD5, MLP31, AT4G04390, SKdZeta, ABCB2, RALFL18, MENG, AT1G53340, BPC2, MDAR4, SNL3, CEV1, FAD8, AT5G48970, AT3G30712,
MIR167a, AT4G06641, AT5G47950, AT4G37440, TI1, IDD2, AT3G04310, AT2G07160, AT1G17270, MIR866, TRN1, AT2G05320, AT4G22214, AT3G01560, AT1G51330, SPIK, AT5G27950, AT5G66290, CAX2, ARR3, AT1G01150, AT5G37440, AT2G22210, HTA2, AT2G05970,
AT5G38820, EDA16, AT2G20250, AT2G14793, ACO2, AT3G42115, EMB3108, AT3G42200, NDA2, AT1G36010, CRF2, AT3G21481, ABCG18, AT4G16330, ALDH12A1, AT5G44255, AT1G74140, AT1G58420, AT4G05500, AT4G32820, AT3G29252, AT5G52010, LACS2, AT4G28290, AT4G06700,
AT5G62750, AT1G09060, EHD2, AT2G17160, EXL3, PYK10, mtHsc70-1, ETFBETA, AT1G34510, RLT2, AT5G24490, AT5G44575, AT5G60978, AT2G46380, AT2G19840, AT4G14500, PAP27, 4CL8, MIR166a, PBB2, NIT4, AT3G44096, AT5G37570, AT2G13895, NSF,
AT5G62510, ARR11, FRO7, PRA1.B4, TIL, AT4G03570, AT2G11851, AT5G17760, AT2G26160, AT2G26610, PATL1, AT1G29250, AT1G66720, AT1G50659, AT4G15390, AT4G06569, AT3G46920, AT1G69790, ECIP1, AT2G41570, AT1G23050, AT3G14240, AT4G02910, AT5G08320, AT2G40050,
AT3G07230, YLS2, AT5G43822, AT3G62460, STIPL1, AT5G23340, AT1G37057, AT1G72200, AT3G29792, AT5G15700, AT1G49200, AT2G24683, AT1G43835, AT1G79720, AT5G53500, AT4G23520, MLO6, AT5G33280, MAP65-8, AT1G22560, TPS9, AT1G36510, AT2G19802, AT5G61390, PGI1,
AT4G09110, AT5G25270, AT1G02670, PHV, PEP, AT1G30070, AT4G30040, DEL2, SULTR2;1, AT2G24580, AT2G24800, AT1G73445, AT5G20770, AT1G56415, GALS3, AT2G36632, AT1G49940, AT3G44790, ATPMEPCRD, SDF2, AT1G34545, AT4G28080, AT1G48280, STY8, SUMM2,
AT5G66330, AT1G36650, AT3G43573, AT4G26920, AT1G40083, AT5G07770, SBP3, AT2G06540, NRPC2, AT1G02080, AT3G44450, MPK18, AT1G74270, STY17, AGF2, AT4G38730, AT1G36380, AT3G50730, VIP1, MRD1, CYCD3;2, XIG, AT1G68500, AT5G18330, ITN1,
AT5G61530, DI21, ALDH3F1, CYP72A8, AT3G43826, AT1G70200, CS26, PFD5, AT5G27370, c-NAD-MDH1, AT2G33160, AT5G55040, AT1G18950, EMB2001, AT1G04700, AT5G53750, WRKY3, AT5G28894, AT2G44735, AT1G57790, AT1G60410, IPT1, GolS2, AT5G38720, AT3G54680,
AT3G42430, AT3G16840, AT1G64065, AT2G28600, AT3G04020, AT5G47690, AT3G28295, AT2G44820, AT1G29600, AT1G03010, ADF9, AT1G77770, AT4G06550, AT4G22960, AT3G05600, AT5G55060, SUVH1, AT1G42703, AT3G21781, AT5G45840, PEX11B, AT1G69570, AT1G78865, AT4G31530, AT5G39960,
AUR2, GRF2, CYP78A5, AT4G21445, AT3G22770, AT3G12040, AT5G31752, AT2G14570, AT4G05380, AT1G21695, RALF1, AT1G67250, AT4G33985, AT1G21529, AT5G19473, MIR865, AT3G48650, AT1G42377, CAF1, RPN1B, HOL2, YUC3, AT1G36915, AT1G17850, AT5G14280,
AT5G60390, AT4G32915, ERDL6, AT3G53010, AT5G27830, AT5G38370, AT2G35795, ENODL5, AT5G49448, HDA7, MYB108, AT1G19086, PP2-A13, AT5G51220, PSK4, AT5G35560, AT4G05597, AT1G65710, PHT1;9, AT2G21920, AT5G20170, emb2734, AT1G32090, AT3G47836, AT1G78910,
AT3G50560, Tudor2, AT1G35570, AT3G55240, AT3G46700, AT4G05584, AT3G33136, AT1G71865, AT1G22460, AT3G32387, AT1G36490, AT1G79075, AT5G61290, AT3G16120, AT1G12230, RMA1, DHNAT1, AT3G42803, AT4G15975, SSP5, RBL15, IMS2, AT3G43444, AT1G75090, AT5G65480,
AT2G45040, AT5G22720, AT5G03310, AT4G35220, AT5G30460, MGP2, AT4G32920, AT3G17712, NIT2, AILP1, AT5G07650, SSL4, AT4G15740, CYP706A7, AT4G23820, AT1G33817, AT4G06594, CID9, TFL2, PIRL5, AT3G27473, MOR1, AT3G51990, AT1G42420, AT1G43250,
CB5-E, SYP43, AHP5, AT1G56390, QQT1, AT4G26770, AT3G61160, DGD1, AT4G12600, AT2G34340, FTSZ2-1, AT1G37405, AT2G40240, RUL1, AT1G35210, KCR1, AT3G61320, AT1G52990, HINT 2, HSP60-3A, AT1G74370, AT1G78310, AT3G14970, AT2G25400, AT1G42700,
AT2G47550, ATRER1C1, AT4G04170, HMGA, DJ1A, AT3G17410, AT4G15765, AT5G01110, WCRKC1, AT1G67328, AT5G56570, ATCSLA15, SCL30A, AT4G25030, AT1G63790, UGT73C6, AT2G22320, AT3G60850, AT2G24340, NAC024, MYB107, AT5G38590, AT3G33115, AT5G28420, AT3G54210,
PI-4KBETA2, BAG1, AT4G21770, AT4G12010, SAMC2, ALB3, ICE1, AT1G47450, AT5G07340, AT4G06493, HUB1, CYS1, AT1G21630, OCT4, AT3G42052, AT4G09560, AT1G73920, MEE23, AT1G34220, AT1G75180, AT4G37705, MYB90, NodGS, AT1G70820, BGLU42,
AT2G14630, AT4G23490, RS2Z32, AT3G24360, PUX2, AT3G07310, FAB1B, AT3G19035, AT2G36325, AT1G49310, AT3G22845, AT3G29010, SWP, WRKY69, NAP, AT2G07070, AT3G42630, AT3G58770, AT5G41761, AT2G02960, AT2G27950, GATA26, EMB2730, AT1G02540, RD20,
PPR2, AT4G06596, AT4G21630, AT1G33420, SAUL1, AT5G49555, PTAC13, SAD2, UMAMIT19, AT5G11700, AT5G60670, AT5G60400, 5PTASE11, AT5G04386, AT5G43695, AT5G31787, RTFL8, AT5G46890, AT5G05140, THY-2, AT3G03610, MBD6, AT4G27100, AT1G32375, AT5G15995,
AT1G67300, APS4, AT1G54955, AT1G26990, TCH4, ACR11, AT3G61035, AT5G25410, AT1G62870, AT1G80580, AT5G55610, IAA7, AT4G06566, CDKB2;2, UKL3, AT4G24050, AT5G62820, AT2G01440, AT3G24200, FTSH12, CRK10, LACS6, AT2G31220, AT2G11740, APG10,
ARABIDILLO-2, GRXS13, AT3G16560, PBC1, AT3G33154, PUB18, NUDT21, AT4G03020, AT5G58787, AT4G16220, XTH4, GFAT, AT5G22180, MPK20, AT5G65615, AT1G57650, AT2G28870, AT5G47860, CHR4, HOT5, MYB27, HINT4, AT3G28450, AT4G34035, AT2G18900,
GSTU5, MKK10, DIS2, ILL6, WOX4, AT5G22100, AT4G35130, AT1G14260, RPL10B, AAE2, AT2G32820, AT1G27170, SKP2A, AT4G36790, AT4G12530, AT1G08735, AT4G30800, AT3G11450, AT5G41755, MYB32, ATX2, AT5G60370, CYP71B6, PUP2, AT1G50950,
AT2G01060, MLO15, LYK5, AT1G30475, UMAMIT10, DAR7, AT4G01780, AT4G23440, AT3G46260, AT1G71080, AT1G26800, AT1G47495, ORP3C, AT4G36860, AT3G30859, AT1G35350, AT2G32580, AT2G10860, LHY, DRIP2, LBD9, PSBTN, SCL3, SCPL13, AT5G11490,
AT2G37290, BRI1, BGLU47, MYB37, AT4G27380, AT2G23780, AT2G30115, AT5G57400, UBP13, AT4G11990, AT3G58950, PLDP1, ERF14, ChiC, AT5G53840, AT5G04680, TRM26, AT4G07662, AT5G44005, AT5G21110, AT5G31804, ZF14, AT3G30405, AT3G12850, ASHH3,
AT2G42005, AT5G25752, AT5G37790, NAC074, PSBQA, EMB2758, AT3G07200, GSTF7, AT3G29270, AT4G24060, LCR31, UBP16, AT1G26320, AT4G32670, AT1G70720, AT2G34190, AT4G29276, ZIP3, AT5G25210, EMB1241, CRK14, AT2G15300, AT3G59940, AT1G31550, OPT8,
AT1G76820, AT2G42320, MYB33, AT1G75360, AT1G38400, HCF153, PAS1, NAC067, PAT2, MPK14, AT3G33545, AT1G65490, RBL2, PAS2, RTM2, AT5G41810, AT4G25510, AHP2, HOS15, AT1G30540, ABCB19, AT3G29060, AT4G33660, AT3G01690, CYP709B2,
AT1G08360, AT1G77655, AT5G48385, AT4G17150, AT4G06612, AT1G61860, AT4G23510, AT2G09830, HDA9, AT5G24206, AT4G13440, LAC14, AT5G19230, ORC4, AT2G23120, AT2G28150, CID7, AT2G19920, AT1G61710, PAL2, AT2G40110, AT4G25070, AT4G06537, AT1G80290, AT5G49770,
AT5G66220, AT1G23160, AT1G22040, AT1G64510, HDG8, AT1G01240, AT5G19350, G-TMT, AT4G31620, AT5G04670, AT1G55680, AT1G72350, BRS1, AT3G58300, AT2G38730, AT2G10430, AT4G34760, GAMMA CA3, BGAL5, AT4G06623, AT1G33510, AT4G36850, AT5G66310, AT4G04525, AT5G28823,
AT1G08180, AT3G51230, AtSPO22, EMB1865, AT1G03457, SRS2, AT5G15140, GTE2, SCR, AT2G13150, AT2G07310, PSAN, AT4G01400, AT2G14045, BZO1, AT3G16600, CYP96A1, AT5G09655, AT2G03610, AT2G24830, PAP3, AT1G66810, FUM1, AT3G52480, AT5G35344,
ZCF61, CDC6, AT2G14910, SKIP4, AT2G24205, AT1G53220, RABA4C, AT4G17310, AT2G34020, AT5G56460, AT2G15520, TPR15, AT4G32380, AT3G20200, AT3G15410, AT5G32540, RPA2, ALG3, AT2G44920, AT3G09000, FLK, EMB2771, AT2G05700, AT3G20820, AT5G50370,
WOL, bZIP42, AT2G05020, AT5G07215, AT2G04305, AT5G53815, CYP79C1, AT3G28540, AT5G41770, RCA, SYP111, AT5G54585, AT4G04600, CDF3, AT1G31030, AT1G60700, IAR1, AT5G16920, AT2G14040, AT5G47090, AT4G04680, AT4G21300, CAMBP25, AT1G41803, RALFL9,
AT1G29951, AT5G45200, AT4G29490, HDG11, AT5G19760, FAH2, HXK1, AT2G27870, SDHAF2, AT5G14510, SGT1A, AT4G32930, AT5G28085, AT5G47290, AT3G19120, AT5G51190, AT1G59920, AT3G24680, AT3G33010, AT4G24015, AT4G20250, AT5G53540, AT3G01345, FHY3, AT2G03390,
AT1G33790, AT2G16710, AT2G31690, EXL5, NPL41, AT5G61590, AT3G12540, AT2G41120, WRKY58, AT5G61540, AT4G39020, HEB2, AT4G03728, AT4G26485, AT4G36080, AT3G11690, AT4G14149, AT1G76610, GA3OX3, AT3G43835, AT4G38490, ZF1, NF-YC6, ATM2, AT1G32610,
AT2G15750, AT1G62070, AT2G11462, CYP702A1, ABCD1, ASHH4, AT2G13240, LHCA3, AT5G65030, AT3G01322, AT4G06658, AT1G22490, AT3G04560, AT1G77060, AT3G07115, CLC-C, AT3G54450, AT5G52880, AT4G03775, RDM4, AT1G26130, AT5G15340, AT2G12230, GCS1, AT5G19390,
CYCD6;1, AT3G22345, AT5G51970, COBL2, AT1G61970, AT5G17650, AT4G27620, AT2G29340, AT2G11720, PIRL6, AT1G33080, BGLU43, CPNIFS, AT2G11015, IREG2, AT1G26916, AT1G35365, FBR12, PHL1, TSD2, AT4G37432, JKD, AT1G36620, AT5G26320, AT3G46400,
PIN4, THFS, AT1G56470, AT3G17998, AT4G11810, FBA4, AT2G13590, SIP2, AT3G52120, AT5G22930, AT3G24612, AT3G25210, AT3G29660, AT4G24370, RALFL5, AT2G39750, AT4G05091, AT1G10090, AT3G10035, CYP94D1, AT4G04276, PROPEP5, NEK1, AT4G32350, HB18,
SCN1, AT1G14330, AT3G30170, AT2G11440, AT2G34810, ACR10, AT5G11070, CSY5, AT1G12590, AT5G58000, ABCB18, AT5G50150, AT3G55050, AT1G65870, AT3G28223, GATB, AT1G11210, AT3G55720, AT5G61660, AT1G11410, GAUT9, AT1G10740, AT3G23620, RABH1e, IAA8,
AT1G55750, AT5G58330, AT5G63740, AT3G31358, AT2G10237, IAMT1, CNX2, BRL1, SOBIR1, AT3G14320, AT3G44704, PLDALPHA2, AT2G15780, AT1G66360, AT5G39245, RGD3, BCAT-1, AT1G64010, TKPR2, AT4G09146, AT3G10116, AT1G61667, LIS, AT2G18560, AT5G55790,
AT1G78265, AT1G63480, UCNL, IP5PII, ABCA8, AT2G39630, CAT6, AT1G57590, AT1G76980, AT5G34082, AT3G46850, AT3G25400, SAP18, ATXR5, AT3G42440, FBP, PGIP1, NSH3, AT4G11385, AT2G19160, AT1G07135, YUC4, AT4G38405, AT1G21670, MIR405a,
AT1G74510, AT3G30310, AT3G03456, AT3G31312, AT1G64330, AT5G12400, AT4G06630, AT5G64130, AT1G49460, LBD41, CYCB1;3, AT1G66245, KNAT7, AT5G17960, HEMC, CESA10, KINESIN-12B, FIB4, AT3G55677, AT2G27375, AT5G34839, AT5G54030, AT1G36927, AT1G80870, LEJ1,
WAV2, SCAB1, CPK28, AT3G32091, AT1G58020, OMR1, AT5G03545, GSNAP, AT1G65230, AT3G43128, AT4G14272, AT3G56830, AT5G50012, AT2G13170, AT4G15990, AT3G04390, SYP112, ASP4, PPC1, AT3G19400, AT1G63730, RMA3, SDH7, SKS2, NAP12,
AT3G13260, MPK19, GH9B1, WOX2, SWEET1, PBB1, B ALPHA, LBA1, PLDALPHA1, RBK2, AT4G04296, AT1G26710, HAP8, AT3G11773, ARI4, AT2G44065, AT3G48210, AT4G18905, AT4G17910, AT5G43870, CHR17, APY1, AT3G49900, CYCB1;4, AT1G51570,
TIM9, GPX6, AT2G28130, BZIP60, AT2G27790, AT2G15810, CPN20, AT3G07440, AT3G05730, AT5G31496, GC6, AT3G42556, GRF7, AT2G06230, AT5G65015, AT4G06716, chr31, AT4G33945, MYB70, HAI3, RD19, AT3G45446, XRN4, PABN1, AT1G53410,
MYB109, AT2G16510, AT1G24095, LCR21, AT4G10660, AT5G28463, AT3G13580, AT1G07220, AT2G48100, AT1G70100, AT2G07460, AT1G07270, TEM1, AT2G14220, AT2G04910, AT1G21580, GAMMA CA1, EXPA10, AT3G54290, FAB1, AT2G11690, AT5G21090, AT1G06148, GASA2, EDA14,
AT1G71840, CSLC04, AT4G10190, AT2G40720, AT4G10130, AT2G01580, CBL7, NAI1, YLMG2, AT2G06130, AT3G28850, SUN2, AT4G00990, IAA29, PPCK1, AT5G02070, AT1G36060, MPK15, AT3G28990, APL4, AT2G30530, UMAMIT34, AT2G34240, AT1G07985, AT4G29770,
VEL2, AT1G80720, ACBP5, AT5G57510, PEX7, AT5G34835, AT5G35643, OSM34, AT2G22030, AT4G13370, AT1G11270, CR88, ARF10, AT3G25510, ZPR4, AT2G20390, CSP3, AT5G13917, FZF, AT2G13580, PUM14, BIP1, AT5G60720, AT4G08151, DD18,
AT1G49260, NF-YC2, AT2G11460, AT1G18850, TRB2, AT5G13070, VEL1, APK1A, ABF4, AT4G15860, AT4G30780, AT1G19490, EMB1968, AT4G04560, AT1G31772, AT2G37960, ALB1, PAA2, AT1G24733, EXO70C2, RSW3, AT3G47160, AT2G05040, AT1G25570, MEE3,
CDKB1;2, AT1G10310, AT5G46600, HFR1, AT4G05632, GH9B13, PUM5, AT3G08505, Cand6, AT4G11750, CP5, AT2G46360, ARF1A1C, AT1G47380, CAD9, AT5G47900, LON1, AT3G54760, EDA10, ORP3B, ABCG13, CIA2, AT5G02890, AT2G19120, RLP9,
SUVH7, AT1G70790, CP12-2, AT1G23910, ROC7, RSU1, TT10, AT5G11820, AT4G08110, AT1G49740, AT5G31821, AT5G06380, TRM14, AT4G02090, AT2G37700, DWF1, WRKY19, AT5G06570, AT3G43955, AT3G58530, AT2G26370, AT4G31180, AT3G18170, AT1G02630, AT3G29040,
AT5G60270, TRM27, NDPK2, SHA, AT2G39430, AT5G51250, rps15ab, CYCA3;4, AT3G20760, AT4G28025, FTSH1, AT5G64170, BGLU11, AT3G23840, AT2G03790, AT4G01335, AT3G62270, AT5G44170, ATB' ALPHA, ZIF1, GATA5, GLY2, IAA16, OFP15, AT1G22690,
RR12, AT1G29041, AT1G69150, APS2, AT2G04066, AT5G44572, AT2G05090, AT5G37520, AT5G35965, iPGAM1, AT1G31760, SARD1, AT3G23310, AT2G35030, AT2G35170, AT4G07524, AT4G14980, AT1G29660, MUTE, DEX1, AT5G34832, AT5G16567, AT2G15345, DJ1C, RKD1,
AT5G49780, AT1G43760, AT3G21600, DIP2, AT1G26170, RR22, AT1G66890, AT4G08114, AT1G28040, AT2G33010, SLY2, CYCD1;1, AT3G48550, AT3G45580, LAC16, MSL4, AT3G58430, AT2G02490, AT4G11730, AT5G60560, MEE13, VPS41, PDK1, AT1G48990, MSRB7,
AT3G19880, AT1G06580, YSL7, AT2G46995, AT5G46900, AT4G05502, AT1G35745, AT2G05200, LCR60, GALK, AT3G01660, AT1G65270, AT5G03858, AT2G12560, AT3G45200, AT1G52720, ALG12, AT4G38070, AT2G27315, AT5G43000, HB16, MAP3KA, TCP16, AT2G01050, GCR1,
AT1G38430, AT3G45190, AT4G16008, AT5G53440, AT4G03010, AT1G19310, AT1G50050, AT5G21222, AT1G76185, AT3G29774, ZIP4, AT4G06660, AT4G20830, AT1G56675, AT1G23037, AT3G42090, AT1G65170, AT4G32960, COP1, AT2G10205, AT4G08336, AT1G19660, AT1G37038, AT2G37370, CAM9,
AT5G47130, AT1G77220, AT2G17115, AT1G24330, RALFL4, AGO2, PMT1, COL5, AT1G42350, AT2G31940, AT4G03305, AT2G29065, AT4G18970, AT1G30350, DFL1, AT5G66770, AT5G44680, MTO1, MIRO2, HSL1, AT2G10900, ALDH10A9, XK-2, AT5G22280, AT5G19750,
YUC5, IAA30, AT5G22820, AT4G01930, AT1G19397, AT4G37240, AT2G33730, AT3G42710, AT5G33306, MES11, AT3G48070, AT4G18380, AT2G17740, PDE340, RIC3, AT3G11150, BZR1, AT1G27050, AT3G04230, CRD1, AT4G22620, ARFC1, EMB2423, AT4G35540, GTG1,
RCI2A, AT3G03920, AT4G33980, AT2G41810, AT4G27250, CRK29, AT3G17110, ICME-LIKE2, AT3G01310, AT4G09425, UMAMIT13, AT1G67792, HTA13, AT5G19025, CTR1, AT3G07540, AT4G04077, EB1B, AT4G29930, WRKY17, AGL95, LETM2, AT3G12545, AT3G11160, GPX1,
AT1G06515, AT2G43740, MIR848, AT1G54905, AT4G32060, AT2G15000, AT1G75190, AT1G26160, Hop3, AT3G27550, AT3G27809, AT1G63540, AT1G05310, AT3G59480, DPE1, AT5G56350, AT1G42698, AT4G03911, AT5G05820, RSZ21, QRT2, LINC3, AT2G15020, AT2G14095, AT5G04780,
AT3G26430, AT5G25425, AT4G09430, AT1G26460, AT4G32330, HSFB2A, NBS1, SMZ, AT1G48100, AT4G08333, AT5G43420, AT3G16330, AT3G28480, AT4G23730, ATL3, AT1G73200, AT1G34230, RNEE/G, AT5G28240, AT2G10660, AT5G28056, AT1G27660, MYB79, AT2G07788, SMP1,
AT4G32290, AT5G23170, AT1G73480, HSFA6B, AT3G50337, CYP705A1, BBX21, SOS1, P4H5, AT4G36750, AT2G09388, AT1G11920, AT1G10660, SCRL3, AT3G19200, FDM5, SAPX, GATA3, AT1G36185, MCCB, CYP705A3, ABF1, FKBP15-1, AT4G02550, AT5G45660,
AT1G17300, NRPB2, AT5G18220, HB26, AT3G02080, AT3G60760, AT2G45590, AT2G06562, CYP71B9, bZIP58, AT4G17616, AT4G31510, AT3G49830, AT1G20760, TPR9, AT3G11070, FIP2, AT1G14650, AT4G07790, AT3G06130, AT1G55880, AT3G24250, GolS5, AT1G42610, AT1G64405,
MEF19, AT3G28865, TBL8, CSLE1, ARR4, WAKL10, AT1G11125, ABCB4, AT1G13448, WRKY35, CDF1, AT4G01090, BOP2, AT5G44830, AT3G42220, AT4G15630, AT1G42580, PDH-E1 ALPHA, CB5-A, AT3G27965, AT5G39350, AT1G07160, SS1, LECRKA4.2, AT5G44050,
AT1G55260, AT5G45950, AT2G18600, AT4G03165, AT4G37553, CXXS2, AT1G28090, AT1G52050, AT3G28260, EMB2083, ALDH2B7, LHCA1, UTR6, DL3, AT3G61678, AT3G11460, AT2G34230, GLR3.3, PPX2, AT3G51350, AT5G62440, AT4G16410, AT4G04601, EMB2775, AT3G30587,
AT5G38610, XBAT31, AT1G72060, MIR156e, AGL19, AT3G50123, AT5G07330, AT5G14410, AT5G47020, AT5G15240, AT3G49150, AT4G11940, MIPS2, AT3G53365, AT3G17570, RecQl3, ATRZ-1A, AT1G68845, PRA1.F4, AT3G19370, AT1G36095, AT4G16640, FRU, AT1G12440, AT1G51540,
LTP3, ERF73, HDA18, IPT2, AT1G04210, MIR159b, AT1G11620, AT5G45960, AT1G15010, AT5G42690, GulLO3, AT2G16560, TAR1, AT5G35800, AT3G01490, AT3G42996, AT4G05300, AT3G29156, ERA1, AT1G17520, AT4G01883, AT4G07480, AT1G56270, AT5G45510, EMB1303,
LDL2, AT1G50350, AGL41, AT4G16745, SULTR3;5, AT1G09310, GPAT3, AT1G36840, AT3G56680, AT1G67420, AT4G01640, MYB120, AT1G43763, AT1G36390, AT4G33740, AT1G75460, AT4G16630, TSA1, AT2G15110, AT1G35614, FLS5, AT2G26500, WOX11, AT2G06430, TPR12,
AT1G68570, CBL9, AT5G44410, AT3G61700, AT3G38525, AT3G23510, EXPA14, TPR7, ZFP8, AT3G28500, AT5G20225, AT4G38825, AT3G51180, HCF173, AT1G69981, AT5G28773, AT1G30600, AT2G05752, PAB4, AT4G05553, SCRL7, ACX1, AT2G12600, AT1G20230, AT2G02835,
AT1G63010, AT2G06400, AT1G52090, AT1G75580, FAR1, TLP1, AT4G35980, AT1G76460, AT1G55360, DFD, AT4G09920, AT5G33434, AT3G52490, AT1G73430, CYTC6A, AT5G63225, AT3G10330, AT2G10605, AT4G32000, BPM1, AT3G42728, AT4G30990, AT2G04580, ATTPS6, AT1G75810,
AT2G29310, AT2G37400, MOS7, AT5G27530, AT3G62620, AT1G60900, AT2G05290, AT5G56325, LCR61, AT1G22410, AT5G01590, TRZ4, AT1G36110, LCR66, AT1G56085, ATML1, AT5G36925, AT1G54445, AT2G42510, DAF1, SHM7, dNK, AT2G33620, ACS6, AT3G09915,
RPP27, MAPKKK14, ECT10, AT5G58830, GIK, AT3G22850, AT4G10470, AT5G23520, AT1G63600, AT5G35802, TET12, CSD3, AT1G10280, AT4G19112, ATCTH, AT3G50810, RAP2.6, YUC10, RBR1, PUB15, SVR3, AT1G04910, TIP1, AT1G07080, ELP,
AT4G21920, MYB59, STP4, AT3G57760, AT3G13900, AT5G54540, IAR4, AT1G67060, AT2G24761, AT3G30803, NET2B, NRT1:2, OFP6, AT4G22060, GASA6, AT3G15830, AT1G35535, ATS3, CIPK13, AT2G36340, AT1G77960, AT5G48320, AT2G26800, AT4G14330, AT5G08520,
ROD1, RAD52-1, ACA.l, AT4G37900, AT1G73655, AT3G16310, QUL2, AT4G26288, RAP2.7, AT3G20700, PSBX, DOF4.3, AT3G57580, AT4G22635, AT1G30920, AT5G57480, AT1G06645, AT2G46620, AT3G57350, TUB2, AT2G33630, OXA1L, AT5G62890, AT4G08032, IAA2,
AT1G33055, TCP17, AT3G18955, PLDDELTA, ABCF3, AT2G31945, AT3G15710, NAS3, AT3G10630, AT1G23980, HAT2, CP1, AT2G47740, WRKY42, SMU2, AT2G46375, AT1G26400, TPS04, AT4G06638, AT3G43675, AAPT1, ABCG32, AT1G53820, CLPB2, AT5G06634,
AT4G06632, AT5G13485, FUS3, AT1G10455, AT4G30540, MYB10, AT3G26720, RPI2, AT5G41630, AT2G16630, AT5G17910, RIC10, AT5G54010, MIR169h, AT4G33865, AT2G41620, AT5G46010, AT2G03910, AT4G20365, AT2G26090, CHL, AT3G43880, AT3G42256, SCO3, RTFL10
